# memory (GO:0007613)

Organism: Homo sapiens
Source: miEAA, GO Annotations indirect mature

microRNAs (536):
hsa-miR-767-3p, hsa-miR-3920, hsa-miR-2682-5p, hsa-miR-3658, hsa-miR-542-3p, hsa-miR-8054, hsa-miR-4795-3p, hsa-miR-6809-3p, hsa-miR-5197-3p, hsa-miR-664a-3p, hsa-miR-548b-5p, hsa-miR-1257, hsa-miR-16-5p, hsa-miR-30d-5p, hsa-miR-6865-5p, hsa-miR-6802-5p, hsa-miR-1178-3p, hsa-miR-1260b, hsa-miR-766-3p, hsa-miR-136-5p, hsa-miR-1-5p, hsa-miR-6833-3p, hsa-miR-3978, hsa-miR-190a-3p, hsa-miR-612,
hsa-miR-4700-3p, hsa-let-7f-2-3p, hsa-miR-5000-3p, hsa-miR-606, hsa-miR-3152-5p, hsa-miR-17-5p, hsa-miR-4772-3p, hsa-miR-6072, hsa-miR-4659a-5p, hsa-miR-4658, hsa-miR-548as-5p, hsa-miR-127-5p, hsa-miR-4659b-5p, hsa-miR-297, hsa-miR-6822-5p, hsa-miR-8063, hsa-miR-4302, hsa-miR-369-3p, hsa-miR-5590-5p, hsa-miR-6815-3p, hsa-miR-146b-5p, hsa-miR-4747-5p, hsa-miR-655-3p, hsa-miR-4433b-5p, hsa-miR-1910-3p,
hsa-miR-5189-5p, hsa-miR-210-3p, hsa-miR-8076, hsa-miR-576-3p, hsa-miR-3675-3p, hsa-miR-497-3p, hsa-miR-129-5p, hsa-miR-135a-5p, hsa-miR-493-3p, hsa-miR-15a-5p, hsa-miR-765, hsa-miR-141-5p, hsa-miR-19a-3p, hsa-miR-5692c, hsa-miR-6780b-5p, hsa-miR-4323, hsa-miR-6886-3p, hsa-miR-1279, hsa-miR-3171, hsa-miR-34c-5p, hsa-miR-491-3p, hsa-miR-6741-5p, hsa-miR-6835-3p, hsa-miR-221-3p, hsa-miR-205-3p,
hsa-miR-5197-5p, hsa-miR-320a-3p, hsa-miR-6734-5p, hsa-miR-6826-3p, hsa-miR-139-5p, hsa-miR-4644, hsa-miR-938, hsa-miR-4504, hsa-miR-6806-5p, hsa-miR-345-3p, hsa-miR-7703, hsa-miR-107, hsa-miR-1276, hsa-miR-1323, hsa-miR-204-5p, hsa-miR-582-3p, hsa-miR-7976, hsa-miR-4271, hsa-miR-4309, hsa-miR-92b-3p, hsa-miR-548g-3p, hsa-miR-874-3p, hsa-miR-548au-3p, hsa-miR-454-5p, hsa-miR-6820-3p,
hsa-miR-501-3p, hsa-miR-616-5p, hsa-miR-574-5p, hsa-miR-6503-5p, hsa-miR-371a-5p, hsa-miR-4446-5p, hsa-miR-6791-5p, hsa-miR-34a-5p, hsa-miR-6878-5p, hsa-miR-4793-5p, hsa-miR-378g, hsa-miR-4312, hsa-miR-6069, hsa-miR-877-3p, hsa-miR-183-5p, hsa-miR-4433a-5p, hsa-miR-298, hsa-miR-4468, hsa-miR-4467, hsa-miR-6866-3p, hsa-miR-3609, hsa-miR-5591-3p, hsa-miR-515-5p, hsa-miR-6515-3p, hsa-miR-363-3p,
hsa-miR-548ay-5p, hsa-miR-5692b, hsa-miR-548p, hsa-miR-27b-3p, hsa-miR-7855-5p, hsa-miR-1-3p, hsa-miR-208b-3p, hsa-miR-155-3p, hsa-miR-338-3p, hsa-miR-5699-5p, hsa-miR-3150b-3p, hsa-miR-4776-3p, hsa-miR-548d-5p, hsa-miR-433-3p, hsa-miR-760, hsa-miR-4530, hsa-miR-875-3p, hsa-miR-3187-3p, hsa-miR-5093, hsa-miR-30c-2-3p, hsa-miR-6733-3p, hsa-miR-1285-3p, hsa-miR-6867-5p, hsa-miR-92a-3p, hsa-miR-4796-3p,
hsa-miR-449b-5p, hsa-miR-96-5p, hsa-miR-642a-5p, hsa-miR-3173-5p, hsa-miR-125a-5p, hsa-miR-124-3p, hsa-miR-335-5p, hsa-miR-4282, hsa-miR-6781-5p, hsa-miR-30b-5p, hsa-miR-376c-3p, hsa-miR-940, hsa-miR-5697, hsa-miR-34b-5p, hsa-miR-1914-3p, hsa-miR-4439, hsa-miR-26b-5p, hsa-miR-21-5p, hsa-miR-185-5p, hsa-miR-874-5p, hsa-miR-4774-3p, hsa-miR-664b-3p, hsa-miR-1305, hsa-miR-4423-3p, hsa-miR-548o-3p,
hsa-miR-501-5p, hsa-miR-4729, hsa-miR-3928-5p, hsa-miR-548x-5p, hsa-miR-627-3p, hsa-miR-4527, hsa-miR-1203, hsa-miR-6750-5p, hsa-miR-6510-5p, hsa-miR-5008-5p, hsa-miR-4646-3p, hsa-miR-106b-5p, hsa-miR-3184-5p, hsa-miR-29a-5p, hsa-miR-130b-3p, hsa-miR-32-3p, hsa-miR-7-5p, hsa-miR-567, hsa-miR-6511a-5p, hsa-miR-6855-3p, hsa-miR-6808-3p, hsa-miR-125b-5p, hsa-miR-5590-3p, hsa-miR-1277-5p, hsa-miR-15b-5p,
hsa-miR-151a-5p, hsa-miR-520h, hsa-miR-19b-3p, hsa-miR-1251-5p, hsa-miR-3926, hsa-miR-372-5p, hsa-miR-20b-5p, hsa-miR-6818-5p, hsa-miR-548aq-5p, hsa-miR-101-3p, hsa-miR-944, hsa-miR-7151-5p, hsa-miR-4768-5p, hsa-miR-548ap-5p, hsa-miR-1291, hsa-miR-367-3p, hsa-miR-494-3p, hsa-miR-2276-3p, hsa-miR-3202, hsa-miR-3192-5p, hsa-miR-548ad-5p, hsa-miR-7150, hsa-miR-329-3p, hsa-miR-6790-5p, hsa-miR-215-5p,
hsa-miR-4285, hsa-miR-6792-5p, hsa-miR-3938, hsa-miR-3190-5p, hsa-miR-758-3p, hsa-miR-551b-5p, hsa-miR-6804-5p, hsa-let-7e-5p, hsa-miR-6731-5p, hsa-miR-8059, hsa-miR-421, hsa-miR-5000-5p, hsa-miR-3665, hsa-miR-10b-5p, hsa-miR-657, hsa-miR-221-5p, hsa-let-7b-5p, hsa-miR-6857-3p, hsa-miR-4689, hsa-miR-6873-5p, hsa-miR-6858-5p, hsa-miR-3065-5p, hsa-miR-6891-5p, hsa-miR-192-5p, hsa-miR-4686,
hsa-miR-365b-3p, hsa-miR-4786-3p, hsa-miR-206, hsa-miR-548y, hsa-miR-134-5p, hsa-miR-6505-3p, hsa-miR-548ar-5p, hsa-miR-1247-5p, hsa-miR-4784, hsa-miR-5692a, hsa-miR-382-5p, hsa-miR-548aj-5p, hsa-miR-595, hsa-miR-188-5p, hsa-miR-4533, hsa-miR-299-3p, hsa-miR-3688-3p, hsa-miR-3118, hsa-miR-3529-3p, hsa-miR-8085, hsa-miR-499a-5p, hsa-miR-1271-5p, hsa-miR-6840-3p, hsa-miR-4725-5p, hsa-miR-6815-5p,
hsa-miR-4672, hsa-miR-526b-3p, hsa-miR-409-5p, hsa-miR-18a-3p, hsa-miR-4471, hsa-miR-128-2-5p, hsa-miR-6893-5p, hsa-miR-5007-3p, hsa-miR-891a-3p, hsa-miR-508-5p, hsa-miR-3973, hsa-miR-676-3p, hsa-miR-6883-3p, hsa-miR-30e-5p, hsa-miR-3157-3p, hsa-miR-3119, hsa-miR-6849-3p, hsa-miR-4491, hsa-miR-593-5p, hsa-miR-93-5p, hsa-miR-208a-3p, hsa-miR-449a, hsa-miR-8060, hsa-miR-1915-5p, hsa-miR-548c-5p,
hsa-miR-6736-3p, hsa-miR-4257, hsa-miR-5011-5p, hsa-miR-561-3p, hsa-miR-769-5p, hsa-miR-613, hsa-miR-505-3p, hsa-miR-615-3p, hsa-miR-6800-5p, hsa-miR-25-3p, hsa-miR-3613-3p, hsa-miR-211-5p, hsa-miR-1185-2-3p, hsa-miR-3681-5p, hsa-miR-4743-5p, hsa-miR-128-1-5p, hsa-miR-4503, hsa-miR-4513, hsa-miR-3659, hsa-miR-548j-5p, hsa-miR-6799-3p, hsa-miR-3148, hsa-miR-1307-3p, hsa-miR-365a-3p, hsa-miR-374b-5p,
hsa-miR-4536-5p, hsa-miR-6860, hsa-miR-3688-5p, hsa-miR-4706, hsa-miR-1913, hsa-miR-552-3p, hsa-miR-3159, hsa-miR-5589-3p, hsa-miR-6868-5p, hsa-miR-2113, hsa-miR-548w, hsa-miR-514b-5p, hsa-miR-520g-3p, hsa-miR-4280, hsa-miR-3190-3p, hsa-miR-2681-5p, hsa-miR-5006-3p, hsa-miR-192-3p, hsa-miR-4422, hsa-miR-6885-3p, hsa-miR-665, hsa-miR-182-5p, hsa-miR-98-5p, hsa-miR-548ak, hsa-miR-106a-5p,
hsa-miR-1236-3p, hsa-miR-6509-3p, hsa-miR-423-5p, hsa-miR-146b-3p, hsa-miR-4763-3p, hsa-miR-4486, hsa-miR-942-5p, hsa-miR-6818-3p, hsa-miR-548n, hsa-miR-200c-3p, hsa-miR-301a-3p, hsa-miR-16-1-3p, hsa-miR-125a-3p, hsa-miR-130a-3p, hsa-miR-548ab, hsa-miR-5194, hsa-miR-660-5p, hsa-miR-491-5p, hsa-miR-186-3p, hsa-miR-7154-5p, hsa-miR-5189-3p, hsa-miR-211-3p, hsa-miR-6738-5p, hsa-miR-1185-1-3p, hsa-miR-502-3p,
hsa-miR-4699-5p, hsa-miR-1207-5p, hsa-miR-4745-3p, hsa-miR-373-5p, hsa-miR-338-5p, hsa-miR-126-3p, hsa-miR-1206, hsa-miR-135b-3p, hsa-miR-4793-3p, hsa-miR-607, hsa-miR-6891-3p, hsa-miR-324-3p, hsa-miR-8056, hsa-miR-6828-3p, hsa-miR-100-3p, hsa-miR-155-5p, hsa-miR-6788-5p, hsa-miR-548au-5p, hsa-miR-4325, hsa-miR-3173-3p, hsa-miR-630, hsa-miR-617, hsa-miR-10a-5p, hsa-miR-22-3p, hsa-miR-6740-5p,
hsa-miR-629-3p, hsa-miR-6081, hsa-miR-4725-3p, hsa-miR-548g-5p, hsa-miR-6806-3p, hsa-miR-511-3p, hsa-miR-4684-5p, hsa-miR-3065-3p, hsa-miR-4272, hsa-miR-5196-5p, hsa-miR-548bb-5p, hsa-miR-6808-5p, hsa-miR-3677-5p, hsa-miR-374a-5p, hsa-miR-548am-5p, hsa-miR-3198, hsa-miR-548av-5p, hsa-miR-548ah-5p, hsa-miR-361-3p, hsa-miR-4753-3p, hsa-miR-4638-5p, hsa-miR-3164, hsa-miR-4653-3p, hsa-miR-4790-3p, hsa-miR-4436a,
hsa-miR-548a-5p, hsa-miR-6832-3p, hsa-miR-2110, hsa-miR-30a-5p, hsa-miR-7159-5p, hsa-miR-4292, hsa-miR-876-5p, hsa-miR-1538, hsa-miR-4755-5p, hsa-miR-548h-5p, hsa-miR-6077, hsa-miR-6769a-3p, hsa-miR-527, hsa-miR-371b-3p, hsa-miR-562, hsa-miR-7108-3p, hsa-miR-4786-5p, hsa-miR-193b-3p, hsa-miR-3167, hsa-miR-6871-3p, hsa-miR-331-3p, hsa-miR-4433b-3p, hsa-miR-8485, hsa-miR-6748-5p, hsa-miR-2467-3p,
hsa-miR-371b-5p, hsa-miR-362-3p, hsa-miR-140-3p, hsa-miR-579-3p, hsa-miR-548f-5p, hsa-miR-6847-5p, hsa-miR-3136-5p, hsa-miR-30c-1-3p, hsa-miR-149-5p, hsa-miR-375-3p, hsa-miR-20a-5p, hsa-miR-30c-5p, hsa-miR-1244, hsa-miR-5010-3p, hsa-miR-449c-5p, hsa-miR-7845-5p, hsa-miR-4710, hsa-miR-195-5p, hsa-miR-548s, hsa-miR-4736, hsa-miR-4779, hsa-miR-1910-5p, hsa-miR-6849-5p, hsa-miR-519d-3p, hsa-miR-3189-5p,
hsa-miR-4758-3p, hsa-miR-18a-5p, hsa-miR-1290, hsa-miR-4709-5p, hsa-miR-455-3p, hsa-miR-4529-5p, hsa-miR-6775-3p, hsa-miR-218-5p, hsa-miR-3161, hsa-miR-2467-5p, hsa-miR-548k, hsa-miR-676-5p, hsa-miR-132-3p, hsa-miR-340-5p, hsa-miR-374c-5p, hsa-miR-548aw, hsa-miR-4657, hsa-miR-5680, hsa-miR-32-5p, hsa-miR-548ae-5p, hsa-miR-4306, hsa-miR-370-5p, hsa-miR-548i, hsa-miR-519e-5p, hsa-miR-8073,
hsa-miR-590-3p, hsa-miR-518a-5p, hsa-miR-935, hsa-miR-3187-5p, hsa-miR-548c-3p, hsa-miR-302f, hsa-miR-549a-3p, hsa-miR-3942-3p, hsa-miR-186-5p, hsa-miR-7853-5p, hsa-miR-643, hsa-miR-1468-3p, hsa-miR-559, hsa-miR-6838-3p, hsa-miR-181a-2-3p, hsa-miR-548e-5p, hsa-miR-6768-5p, hsa-miR-6873-3p, hsa-miR-151b, hsa-miR-548q, hsa-miR-3606-5p, hsa-miR-1298-3p, hsa-miR-517-5p, hsa-miR-4795-5p, hsa-miR-759,
hsa-miR-144-3p, hsa-miR-5582-3p, hsa-miR-95-5p, hsa-miR-142-5p, hsa-miR-5693, hsa-miR-548o-5p, hsa-miR-543, hsa-miR-921, hsa-miR-223-5p, hsa-miR-1228-3p, hsa-miR-2355-3p
